Senior-Loken syndrome 9
Rattus norvegicus, Rat Genome Database disease ontology annotations

A Senior-Loken syndrome characterized by early-onset nephronophthisis and pigmentary retinopathy that has material basis in homozygous or compound heterozygous mutation in the TRAF3IP1 gene on chromosome 2q37.

Identifier: DOID:0061283
Synonyms: SLSN9; TRAF3IP1-RELATED CONDITION; TRAF3IP1-RELATED DISORDERS
Parent terms: is a Senior-Loken syndrome
Evidence codes: ISO sequence orthology

Genes annotated directly (1):
- Ift54 (intraflagellar transport 54): ISO from OMIM; ISO from ClinVar PMID:16199547
